Bone cancer
Homo sapiens, Enrichr library Rare Diseases AutoRIF ARCHS4 Predictions

Set type: genes associated with a disease
Resource: https://amp.pharm.mssm.edu/geneshot/

Genes (200):
ABCC1, ABCD1, ADCY7, ADGRE2, ADORA2A, AMPD3, ANAPC2, AOAH, AP5B1, ARAP1, ARHGAP30, ARHGAP4, ARHGAP45, ARHGEF1, ARHGEF2, ARID5A, ARRB2, BCL3, CCR1, CCR5, CD163, CD4, CD68, CEBPB, CH507-9B2.1,
CHMP4B, CHST11, CLASRP, CLCN7, CMTR1, CRTC2, CSF1R, CSK, CTDSP1, CTSS, CTSZ, CYBA, CYBB, CYTH1, CYTH4, DCAF15, DENND4B, DHX58, DNM2, DOCK2, DOT1L, EFHD2, EHBP1L1, EHD1, ELF4,
ELL, EMILIN2, EML3, FBRS, FCGRT, FERMT3, FMNL1, FOSL2, FURIN, GAA, GAK, GBP2, GMIP, GNAI2, GPR84, GRAMD1A, GRK2, GRN, HCK, HCLS1, HELZ2, HLA-A, ICAM1, IFI30, IGF2R,
IKZF1, IL10RA, IL17RA, IL4R, IRF5, ISY1-RAB43, KDM2A, KHNYN, KLF13, LAMP1, LAPTM5, LCP1, LCP2, LGALS9, LILRB1, LILRB2, LILRB4, LYN, MAN2B1, MAPKAPK2, MCL1, MGAT1, MLLT6, MMP19, MOB3C,
MPEG1, MSN, MYO1G, MYO9B, NCF2, NCKAP1L, NFKB1, NFKB2, NFKBIE, NINJ1, NLRC5, NOD2, NPL, NRROS, NUCB1, OGFR, OSCAR, PARP10, PARVG, PBX2, PFKFB3, PIK3AP1, PIK3R5, PILRA, PIM3,
PLAUR, PLCB2, PLEKHM2, PLEKHO1, PLEKHO2, PPP1R18, PPP1R9B, PPP6R1, PRKCD, PSAP, PTPN1, PTPN6, RAB35, RAB5C, RAPGEF1, RASSF5, RELB, RELT, REXO1, RHOG, RIN3, RNF19B, RPS6KA1, SBNO2, SEPTIN9,
SF1, SH3BP1, SIGLEC1, SIGLEC9, SIRPA, SLC15A3, SLC43A2, SLC8B1, SOCS3, SPHK1, SPI1, SQOR, STAB1, STAT5A, STAT6, STK40, STX11, STXBP2, SUN2, SUPT6H, TAP1, TBC1D2B, TCIRG1, TEP1, TGFB1,
THEMIS2, TICAM1, TLN1, TLR2, TMEM127, TNFAIP2, TNFRSF14, TNFRSF1B, TNIP1, TOM1, TPP1, TRAF1, TRAPPC10, TRIM25, TYK2, TYMP, UNC93B1, UPF1, USF2, VASP, VAV1, WDR81, WIPF1, ZC3H12A, ZNF710
